MultipleMyeloma_Gutierrez10_81genes
Homo sapiens, GeneSigDB

Table 2. Deregulated microRNAs (miRNAs) in each of the cytogenetic groups in comparison with normal plasma cell (NPC); all the miRNAs were downregulated except for miR-1  miR-449 and miR-133a  which were upregulated in multiple myeloma (MM) with t(14;16). miRNAs are listed according to the statistical significance as determined by Significant Analysis of Microarrays (SAM) analysis (false discovery rate (FDR) <0.001)

Tissue: Multiple Myeloma
Study organism: Human
Platform: miRNA Array
Source paper: PMID 20054351, Table21

Genes (49):
MIR342, MIR125A, MIR224, MIR486-1, MIR449A, MIR642A, MIR146A, MIR221, MIR99B, MIR139, MIR223, MIR362, MIR33A, MIR15A, MIR203A, MIR320A, MIR196B, MIRLET7B, MIR196A1, MIR10A, MIR135B, MIR572, MIR650, MIR214, MIR30E,
MIR193A, MIR133B, MIR20A, MIR197, MIR184, MIR199A1, MIR452, MIR140, MIR126, MIR186, MIR374A, MIR1-1, MIR501, MIR451A, MIR19A, MIR130A, MIR133A1, MIR10B, MIRLET7C, MIR375, MIR155, MIR152, MIR19B1, MIR95
